GO term: amyloid-beta metabolic process
Species: Macaca mulatta
Database: Gene Ontology annotations
Description: The chemical reactions and pathways involving amyloid-beta, a glycoprotein associated with Alzheimer's disease, and its precursor, amyloid precursor protein (APP).
Identifier: GO:0050435
Synonyms: amyloid-beta metabolism; beta-amyloid metabolic process; beta-amyloid metabolism
Parent terms: is a metabolic process
Child terms with annotated genes: amyloid-beta formation (9); amyloid-beta clearance by cellular catabolic process (7)
Aspect: biological process
Evidence codes: IBA biological aspect of ancestor; IEA electronic annotation; ISS sequence or structural similarity

Genes annotated directly (6):
- ACE (angiotensin I converting enzyme): involved in, IEA
- APEH (acylaminoacyl-peptide hydrolase): involved in, IEA
- IDE (insulin degrading enzyme): involved in, IBA; IEA
- BACE2 (beta-secretase 2): involved in, IBA
- BACE1 (beta-secretase 1): involved in, IBA; IEA
- MME (membrane metalloendopeptidase): involved in, ISS

Further genes annotated to more specific terms (13):
- LRP4 (LDL receptor related protein 4)
- CD36 (CD36 molecule)
- APOA1 (apolipoprotein A1)
- APH1B (aph-1 homolog B, gamma-secretase subunit)
- PSEN2 (presenilin 2)
- NCSTN (nicastrin)
- TREM2 (triggering receptor expressed on myeloid cells 2)
- APH1A (aph-1 homolog A, gamma-secretase subunit)
- PSENEN (presenilin enhancer, gamma-secretase subunit)
- PSEN1 (presenilin 1)
- LDLR (low density lipoprotein receptor)
- LRP1 (LDL receptor related protein 1)
- ABCA7 (ATP binding cassette subfamily A member 7)
